Organism: Homo sapiens
Source: TFLink, small- and large-scale evidence (part 1 of 3)

Targets (10506):
A1BG, A2ML1, AAAS, AACS, AADAT, AAK1, AAMDC, AAMP, AANAT, AAR2, AARS1, AARS2, AARSD1, AASDH, AATF, ABAT, ABCA2, ABCA3, ABCA4, ABCA5, ABCA7, ABCB10, ABCB6, ABCB8, ABCB9,
ABCC1, ABCC10, ABCC11, ABCC12, ABCC3, ABCC4, ABCC5, ABCD3, ABCD4, ABCE1, ABCF1, ABCF2, ABCF3, ABCG5, ABHD1, ABHD11, ABHD12, ABHD13, ABHD14A, ABHD14A-ACY1, ABHD14B, ABHD15, ABHD16A, ABHD17A, ABHD17B,
ABHD18, ABHD3, ABHD4, ABHD5, ABHD6, ABI1, ABI2, ABITRAM, ABL1, ABLIM2, ABLIM3, ABR, ABRAXAS1, ABRAXAS2, ABT1, ABTB1, ABTB2, ABTB3, ACAA1, ACAA2, ACACA, ACACB, ACAD10, ACAD8, ACAD9,
ACADM, ACADS, ACADSB, ACADVL, ACAP2, ACAP3, ACAT1, ACBD3, ACBD4, ACBD5, ACBD6, ACCS, ACD, ACE, ACER2, ACER3, ACHE, ACIN1, ACKR1, ACKR2, ACLY, ACMSD, ACO1, ACO2, ACOT11,
ACOT13, ACOT7, ACOT8, ACOX1, ACOX2, ACOX3, ACP1, ACP2, ACP4, ACP5, ACP6, ACSBG2, ACSF3, ACSL1, ACSL3, ACSL4, ACSL5, ACSL6, ACSM1, ACTA2, ACTB, ACTG1, ACTL10, ACTL6A, ACTL6B,
ACTL8, ACTMAP, ACTN1, ACTN2, ACTN3, ACTN4, ACTR10, ACTR1B, ACTR2, ACTR3, ACTR3B, ACTR3C, ACTR5, ACTRT2, ACVR1, ACVR2A, ACVR2B, ACVRL1, ACY1, ACYP1, ACYP2, ADA, ADAM10, ADAM11, ADAM15,
ADAM17, ADAM19, ADAM8, ADAM9, ADAMTS10, ADAMTS14, ADAMTS17, ADAMTS3, ADAMTS4, ADAMTS6, ADAMTS7, ADAMTS9, ADAMTSL3, ADAMTSL4, ADAMTSL5, ADAP1, ADAP2, ADAR, ADARB1, ADAT1, ADAT2, ADAT3, ADCK1, ADCY7, ADCY9,
ADCYAP1, ADD1, ADD2, ADGRB1, ADGRD1, ADGRD2, ADGRE3, ADGRE5, ADGRF2P, ADGRG1, ADGRG3, ADGRG4, ADGRL1, ADH5, ADHFE1, ADI1, ADIPOR1, ADIRF, ADK, ADM, ADNP, ADO, ADORA1, ADORA2A, ADORA2B,
ADPGK, ADPRHL1, ADPRM, ADPRS, ADRA1D, ADRA2B, ADRM1, ADSL, ADSS1, ADSS2, AEN, AFDN, AFF1, AFF2, AFF4, AFG1L, AFG2A, AFG2B, AFG3L2, AFM, AFMID, AFTPH, AGA, AGAP3, AGBL2,
AGBL3, AGBL5, AGFG1, AGFG2, AGGF1, AGK, AGL, AGMAT, AGO2, AGO3, AGPAT2, AGPAT3, AGPAT5, AGPS, AGR3, AGRN, AGT, AGTRAP, AGXT, AGXT2, AHCTF1, AHCY, AHCYL1, AHCYL2, AHDC1,
AHI1, AHNAK, AHNAK2, AHR, AHRR, AHSA1, AHSA2P, AHSG, AIDA, AIF1, AIF1L, AIFM1, AIFM2, AIFM3, AIG1, AIMP2, AIP, AIRIM, AJAP1, AJUBA, AK1, AK2, AK3, AK4, AK6,
AK7, AK9, AKAIN1, AKAP1, AKAP11, AKAP17A, AKAP3, AKAP7, AKAP8, AKAP8L, AKAP9, AKIP1, AKIRIN1, AKIRIN2, AKNA, AKR1A1, AKR1B1, AKR1D1, AKR7A2, AKT2, ALAD, ALAS1, ALCAM, ALDH16A1, ALDH18A1,
ALDH1A2, ALDH1B1, ALDH1L1, ALDH2, ALDH3B1, ALDH4A1, ALDH5A1, ALDH6A1, ALDH7A1, ALDH9A1, ALDOA, ALDOC, ALG1, ALG10, ALG10B, ALG11, ALG14, ALG2, ALG3, ALG5, ALG8, ALG9, ALKAL2, ALKBH1, ALKBH2,
ALKBH3, ALKBH4, ALKBH5, ALKBH6, ALKBH7, ALKBH8, ALLC, ALOX5, ALOXE3, ALPL, ALS2, ALX4, ALYREF, AMACR, AMBP, AMBRA1, AMD1, AMDHD1, AMDHD2, AMER1, AMFR, AMH, AMHR2, AMIGO1, AMIGO2,
AMMECR1, AMN, AMN1, AMOTL2, AMPD2, AMPD3, AMT, AMZ2, ANAPC10, ANAPC15, ANAPC16, ANAPC2, ANAPC4, ANAPC5, ANG, ANGEL1, ANGEL2, ANGPT1, ANGPTL2, ANGPTL4, ANGPTL6, ANGPTL8, ANK1, ANKDD1A, ANKFY1,
ANKH, ANKHD1, ANKHD1-EIF4EBP3, ANKIB1, ANKLE2, ANKMY1, ANKMY2, ANKRA2, ANKRD1, ANKRD10, ANKRD11, ANKRD12, ANKRD13A, ANKRD13B, ANKRD13C, ANKRD13C-DT, ANKRD13D, ANKRD16, ANKRD17, ANKRD18A, ANKRD2, ANKRD23, ANKRD24, ANKRD26, ANKRD28,
ANKRD31, ANKRD33B, ANKRD34A, ANKRD36, ANKRD36B, ANKRD39, ANKRD40, ANKRD40CL, ANKRD42, ANKRD46, ANKRD50, ANKRD52, ANKRD53, ANKRD54, ANKRD6, ANKRD62, ANKRD63, ANKRD9, ANKS1A, ANKS3, ANKS4B, ANKS6, ANKZF1, ANLN, ANO10,
ANO6, ANO8, ANO9, ANP32A, ANP32B, ANP32E, ANPEP, ANTKMT, ANTXR1, ANTXRL, ANXA11, ANXA2R, ANXA4, ANXA5, ANXA6, AOC2, AOPEP, AOX1, AP1AR, AP1G1, AP1M1, AP1M2, AP1S1, AP1S2, AP2A1,
AP2A2, AP2B1, AP2S1, AP3B1, AP3B2, AP3M1, AP3M2, AP3S2, AP4B1, AP4E1, AP4M1, AP5B1, AP5S1, AP5Z1, APAF1, APBA1, APBA3, APBB1, APBB3, APC, APC2, APCDD1L, APEH, APEX1, APEX2,
APH1B, API5, APIP, APLF, APLNR, APLP2, APOA1, APOA2, APOA5, APOB, APOBEC3B, APOBEC3C, APOBEC3D, APOBEC3F, APOBR, APOC2, APOC3, APOC4, APOE, APOL2, APOL4, APOLD1, APOM, APOO, APOOL,
APPBP2, APPL2, APRT, APTX, AQP10, AQP11, AQP6, AQR, ARAF, ARAP1, ARAP3, ARB2A, AREG, AREL1, ARF1, ARF3, ARF4, ARF5, ARF6, ARFGAP1, ARFGAP2, ARFGEF2, ARFIP1, ARFIP2, ARFRP1,
ARG2, ARHGAP1, ARHGAP12, ARHGAP18, ARHGAP19, ARHGAP22, ARHGAP24, ARHGAP25, ARHGAP27, ARHGAP28, ARHGAP30, ARHGAP4, ARHGAP40, ARHGAP44, ARHGAP45, ARHGAP8, ARHGDIA, ARHGEF1, ARHGEF10, ARHGEF10L, ARHGEF11, ARHGEF12, ARHGEF16, ARHGEF17, ARHGEF18,
ARHGEF19, ARHGEF2, ARHGEF3, ARHGEF37, ARHGEF39, ARHGEF40, ARHGEF5, ARHGEF7, ARID1A, ARID1B, ARID2, ARID3A, ARID3B, ARID3C, ARID4A, ARID4B, ARID5A, ARIH1, ARIH2, ARK2N, ARL1, ARL14EP, ARL15, ARL16, ARL2,
ARL2-SNX15, ARL2BP, ARL3, ARL4A, ARL4D, ARL5A, ARL5B, ARL6, ARL6IP1, ARL6IP4, ARL6IP5, ARL6IP6, ARL8B, ARMC1, ARMC10, ARMC12, ARMC2, ARMC5, ARMC6, ARMC7, ARMC9, ARMH1, ARMH3, ARNT, ARPC1A,
ARPC1B, ARPC2, ARPC3, ARPC4, ARPC4-TTLL3, ARPC5, ARPC5L, ARPIN, ARPIN-AP3S2, ARPP19, ARRB1, ARRB2, ARRDC1, ARRDC2, ARRDC3, ARSA, ARSB, ARSK, ART1, ART4, ART5, ARTN, ARV1, ARVCF, ASAH1,
ASAP1, ASAP2, ASAP3, ASB1, ASB13, ASB16, ASB3, ASB6, ASB7, ASB9, ASCC2, ASCC3, ASDURF, ASF1A, ASF1B, ASGR1, ASGR2, ASH1L, ASH2L, ASIC1, ASIC3, ASIC4, ASL, ASMTL, ASNS,
ASNSD1, ASPH, ASPHD1, ASPHD2, ASPSCR1, ASRGL1, ASS1, ASTL, ASTN2, ASXL1, ASXL2, ATAD2, ATAD2B, ATAD3A, ATAD3B, ATAD5, ATAT1, ATCAY, ATF1, ATF2, ATF3, ATF4, ATF6, ATF7, ATF7-NPFF,
ATF7IP, ATF7IP2, ATG10, ATG101, ATG12, ATG13, ATG14, ATG16L2, ATG2A, ATG3, ATG4A, ATG4B, ATG4C, ATG4D, ATG5, ATG7, ATG9A, ATIC, ATL2, ATL3, ATM, ATMIN, ATN1, ATOH1, ATOH8,
ATOSB, ATP10D, ATP11A, ATP11B, ATP13A1, ATP13A2, ATP13A4, ATP1A1, ATP1A3, ATP1B1, ATP1B3, ATP23, ATP2A2, ATP2A3, ATP2B1, ATP2B4, ATP2C1, ATP2C2, ATP5F1A, ATP5F1B, ATP5F1C, ATP5F1D, ATP5F1E, ATP5IF1, ATP5MC1,
ATP5MC2, ATP5MC3, ATP5ME, ATP5MF, ATP5MF-PTCD1, ATP5MJ, ATP5MK, ATP5PD, ATP5PF, ATP5PO, ATP6AP1, ATP6AP1L, ATP6V0A1, ATP6V0A2, ATP6V0B, ATP6V0C, ATP6V0D1, ATP6V0E1, ATP6V0E2, ATP6V1A, ATP6V1B2, ATP6V1C1, ATP6V1D, ATP6V1E1, ATP6V1E2,
ATP6V1F, ATP6V1G1, ATP6V1G2, ATP6V1G2-DDX39B, ATP6V1H, ATP7A, ATP7B, ATP8A1, ATP8B2, ATP8B3, ATP9A, ATP9B, ATPAF1, ATPAF2, ATPSCKMT, ATR, ATRAID, ATRIP, ATRN, ATXN1, ATXN1L, ATXN2, ATXN2L, ATXN3, ATXN7,
ATXN7L1, ATXN7L3, ATXN7L3B, AUH, AUNIP, AUP1, AURKA, AURKAIP1, AURKB, AVL9, AVPI1, AVPR2, AXDND1, AXIN1, AXIN2, AXL, AZGP1, AZI2, AZU1, B2M, B3GALNT2, B3GALT4, B3GALT6, B3GAT3, B3GLCT,
B3GNT2, B3GNT3, B3GNT4, B4GALNT1, B4GALT1, B4GALT2, B4GALT4, B4GALT5, B4GALT7, B4GAT1, B9D1, BACE1, BACH1, BACH2, BAD, BAG1, BAG2, BAG3, BAG4, BAG5, BAG6, BAHCC1, BAHD1, BAIAP2, BAIAP2L1,
BAIAP2L2, BAIAP3, BAMBI, BANF1, BANP, BAP1, BAP18, BARD1, BARHL1, BATF2, BAX, BAZ1B, BAZ2A, BBC3, BBIP1, BBLN, BBOF1, BBS1, BBS10, BBS12, BBS4, BBS5, BBS7, BBX, BCAM,
BCAN, BCAP29, BCAP31, BCAR1, BCAR3, BCAS1, BCAS2, BCAS3, BCAS4, BCAT1, BCAT2, BCCIP, BCDIN3D, BCKDHA, BCKDHB, BCKDK, BCL10, BCL2, BCL2L1, BCL2L12, BCL2L13, BCL2L2, BCL3, BCL6, BCL6B,
BCL7B, BCL7C, BCL9L, BCLAF1, BCLAF3, BCOR, BCR, BDH2, BDP1, BECN1, BEND3, BEND6, BEND7, BEST1, BET1, BET1L, BEX4, BFAR, BFSP1, BHLHE40, BICD1, BICD2, BICDL1, BICRA, BICRAL,
BID, BIN1, BIN3, BIRC2, BIRC3, BIRC5, BIRC6, BIRC7, BIVM, BIVM-ERCC5, BKGD, BLCAP, BLM, BLMH, BLOC1S1, BLOC1S3, BLOC1S4, BLOC1S5, BLOC1S5-TXNDC5, BLOC1S6, BLTP1, BLTP2, BLTP3A, BLTP3B, BLVRA,
BLVRB, BMAL1, BMF, BMI1, BMP1, BMP2K, BMP7, BMP8A, BMP8B, BMPR1A, BMPR2, BMS1, BNIP1, BNIP2, BNIP3L, BOD1, BOD1L1, BOLA1, BOLA3, BOP1, BORA, BORCS5, BORCS7, BORCS7-ASMT, BORCS8,
BPGM, BPHL, BPIFB2, BPNT2, BPTF, BRAF, BRAP, BRAT1, BRCA1, BRCA2, BRD10, BRD2, BRD3, BRD3OS, BRD4, BRD7, BRD8, BRD9, BRF2, BRI3, BRI3BP, BRICD5, BRIP1, BRIX1, BRK1,
BRME1, BRMS1, BROX, BRPF1, BRPF3, BRSK1, BRSK2, BRWD1, BRWD3, BSDC1, BSG, BSN, BSND, BST2, BTAF1, BTBD1, BTBD10, BTBD19, BTBD2, BTBD7, BTBD9, BTF3, BTF3L4, BTG1, BTG2,
BTG3, BTK, BTN1A1, BTN2A2, BTRC, BUB1, BUB1B, BUB3, BUD13, BUD23, BUD31, BYSL, BZW1, BZW2, C10orf143, C10orf71, C11orf21, C11orf24, C11orf65, C11orf68, C11orf71, C11orf91, C11orf96, C11orf98, C12orf43,
C12orf76, C14orf119, C14orf132, C14orf93, C15orf40, C15orf61, C15orf62, C16orf46, C16orf86, C16orf95, C17orf113, C17orf75, C18orf21, C18orf32, C18orf54, C18orf63, C19orf12, C19orf25, C19orf33, C19orf38, C19orf44, C19orf47, C19orf48P, C19orf67, C19orf73,
C19orf81, C19orf84, C1D, C1GALT1C1, C1orf159, C1orf174, C1orf232, C1orf35, C1orf50, C1orf52, C1orf53, C1orf74, C1QC, C1QL4, C1QTNF1, C1QTNF6, C1R, C1RL, C2, C20orf203, C20orf96, C21orf58, C21orf91, C22orf23, C22orf46P,
C2CD2, C2CD2L, C2CD3, C2CD4A, C2CD5, C2orf15, C2orf42, C2orf66, C2orf68, C2orf69, C2orf72, C2orf76, C2orf81, C2orf92, C3orf18, C3orf38, C3orf70, C3orf85, C3orf86P, C4BPB, C4orf36, C4orf46, C5AR1, C5orf15, C5orf22,
C5orf34, C5orf47, C5orf63, C6orf120, C6orf136, C6orf47, C6orf52, C6orf62, C6orf89, C7orf25, C8G, C8orf33, C8orf44, C8orf58, C8orf76, C8orf82, C8orf88, C9, C9orf40, C9orf72, C9orf78, C9orf85, CA11, CA13, CA14,
CA2, CA3, CA8, CA9, CAAP1, CAB39, CAB39L, CABIN1, CABLES2, CABP1, CABP2, CABP5, CACFD1, CACHD1, CACNA1A, CACNA1F, CACNA1G, CACNA1S, CACNA2D1, CACNA2D3, CACNB1, CACNB3, CACNG1, CACTIN, CACYBP,
CAD, CADM4, CAGE1, CALB2, CALCOCO1, CALCOCO2, CALHM2, CALM1, CALM2, CALM3, CALML4, CALR, CALR3, CALU, CALY, CAMK1, CAMK2D, CAMK2G, CAMK2N1, CAMK2N2, CAMKMT, CAMLG, CAMSAP1, CAMSAP2, CAMTA1,
CAMTA2, CAND1, CAND2, CANT1, CANX, CAP1, CAPG, CAPN10, CAPN11, CAPN12, CAPN15, CAPN2, CAPN5, CAPN7, CAPNS1, CAPRIN1, CAPRIN2, CAPS, CAPS2, CAPZA1, CAPZA2, CAPZB, CARD14, CARD19, CARD8,
CARD9, CARF, CARHSP1, CARINH, CARM1, CARMIL1, CARMIL2, CARMIL3, CARNMT1, CARS1, CARS2, CASC3, CASD1, CASK, CASKIN2, CASP2, CASP3, CASP7, CASP8, CASP9, CAST, CASTOR1, CASTOR3P, CASZ1, CAT,
CATIP, CATSPER4, CATSPERD, CATSPERE, CATSPERG, CBARP, CBFA2T2, CBFA2T3, CBFB, CBL, CBLC, CBLL1, CBLN1, CBLN3, CBR4, CBX1, CBX2, CBX3, CBX4, CBX5, CBX6, CBX7, CBX8, CBY1, CBY3,
CC2D1A, CC2D1B, CC2D2B, CCAR1, CCAR2, CCDC102A, CCDC102B, CCDC106, CCDC107, CCDC116, CCDC117, CCDC12, CCDC121, CCDC124, CCDC126, CCDC127, CCDC13, CCDC134, CCDC137, CCDC138, CCDC14, CCDC142, CCDC144NL, CCDC146, CCDC148,
CCDC15, CCDC150, CCDC157, CCDC159, CCDC163, CCDC167, CCDC169, CCDC17, CCDC170, CCDC171, CCDC174, CCDC175, CCDC18, CCDC180, CCDC186, CCDC187, CCDC191, CCDC194, CCDC22, CCDC24, CCDC25, CCDC30, CCDC32, CCDC33, CCDC38,
CCDC40, CCDC42, CCDC43, CCDC47, CCDC57, CCDC59, CCDC6, CCDC63, CCDC66, CCDC68, CCDC69, CCDC7, CCDC71, CCDC71L, CCDC77, CCDC78, CCDC8, CCDC82, CCDC83, CCDC85A, CCDC85B, CCDC86, CCDC87, CCDC88A, CCDC88B,
CCDC88C, CCDC90B, CCDC92, CCDC93, CCDC97, CCDC9B, CCHCR1, CCL1, CCL25, CCL27, CCL8, CCN1, CCN2, CCN5, CCNA2, CCNB1, CCNC, CCND1, CCND2, CCND3, CCNDBP1, CCNE1, CCNE2, CCNF, CCNG1,
CCNG2, CCNH, CCNI, CCNJ, CCNJL, CCNK, CCNL1, CCNL2, CCNO, CCNP, CCNQ, CCNT1, CCNT2, CCNYL1, CCP110, CCPG1, CCRL2, CCS, CCSAP, CCSER2, CCT4, CCT5, CCT6A, CCT6B, CCT7,
CCT8, CD14, CD151, CD164, CD164L2, CD22, CD274, CD276, CD2AP, CD2BP2, CD300A, CD300H, CD300LG, CD320, CD3D, CD3G, CD40, CD46, CD52, CD53, CD55, CD58, CD59, CD63, CD68,
CD7, CD72, CD83, CD84, CD8A, CD99L2, CDA, CDADC1, CDAN1, CDC123, CDC16, CDC20, CDC25A, CDC25B, CDC25C, CDC26, CDC27, CDC34, CDC37, CDC37L1, CDC42, CDC42BPA, CDC42BPB, CDC42BPG, CDC42EP1,
CDC42EP2, CDC42EP4, CDC42SE1, CDC42SE2, CDC45, CDC50A, CDC5L, CDC6, CDC7, CDC73, CDCA2, CDCA3, CDCA4, CDCA5, CDCA7, CDCA7L, CDCA8, CDCP1, CDH15, CDH16, CDH22, CDH23, CDH24, CDHR2, CDHR3,
CDIN1, CDIP1, CDIPT, CDK1, CDK11A, CDK11B, CDK12, CDK13, CDK17, CDK18, CDK19, CDK2, CDK2AP1, CDK2AP2, CDK3, CDK4, CDK5, CDK5R1, CDK5RAP1, CDK5RAP2, CDK5RAP3, CDK6, CDK7, CDK9, CDKAL1,
CDKL1, CDKL3, CDKN1A, CDKN1C, CDKN2AIP, CDKN2B, CDKN2C, CDKN2D, CDKN3, CDNF, CDR2L, CDRT4, CDS2, CDT1, CDV3, CEACAM5, CEACAM7, CEBPA, CEBPB, CEBPD, CEBPE, CEBPZ, CEBPZOS, CELF1, CELF3,
CELF6, CELSR2, CELSR3, CEMIP, CEMIP2, CEMP1, CENATAC, CENPA, CENPB, CENPBD1P, CENPC, CENPE, CENPF, CENPH, CENPK, CENPL, CENPM, CENPN, CENPO, CENPP, CENPQ, CENPS, CENPS-CORT, CENPT, CENPU,
CENPV, CENPW, CEP104, CEP120, CEP131, CEP135, CEP152, CEP162, CEP170, CEP170B, CEP19, CEP192, CEP20, CEP250, CEP290, CEP295, CEP350, CEP43, CEP44, CEP57, CEP57L1, CEP63, CEP68, CEP70, CEP72,
CEP76, CEP83, CEP85, CEP85L, CEP89, CEP95, CERCAM, CERK, CERS1, CERS2, CERS5, CERS6, CERT1, CES2, CES3, CES5A, CETN1, CETN2, CETN3, CFAP119, CFAP184, CFAP20, CFAP20DC, CFAP210, CFAP221,
CFAP251, CFAP276, CFAP298, CFAP298-TCP10L, CFAP410, CFAP418, CFAP43, CFAP45, CFAP52, CFAP54, CFAP57, CFAP58, CFAP61, CFAP65, CFAP68, CFAP69, CFAP73, CFAP74, CFAP92, CFAP96, CFAP97, CFAP97D1, CFAP99, CFD, CFDP1,
CFL1, CFL2, CFLAR, CGB7, CGGBP1, CGN, CGRRF1, CHAC1, CHADL, CHAF1A, CHAF1B, CHAMP1, CHAT, CHCHD1, CHCHD10, CHCHD2, CHCHD3, CHCHD4, CHCHD5, CHCHD6, CHCHD7, CHCT1, CHD1, CHD1L, CHD2,
CHD6, CHD7, CHD8, CHD9, CHDH, CHEK2, CHERP, CHFR, CHGA, CHID1, CHKA, CHKB-CPT1B, CHLSN, CHML, CHMP1A, CHMP1B, CHMP2A, CHMP2B, CHMP3, CHMP4A, CHMP4B, CHMP4C, CHMP6, CHMP7, CHN2,
CHODL, CHORDC1, CHP1, CHPF, CHPF2, CHPT1, CHRAC1, CHRM1, CHRM4, CHRNA5, CHRNB2, CHST11, CHST12, CHST13, CHST14, CHST15, CHST2, CHST6, CHST9, CHSY1, CHTF18, CHTF8, CHTOP, CHUK, CHURC1,
CHURC1-FNTB, CIAO1, CIAO2A, CIAO2B, CIAO3, CIAPIN1, CIART, CIB1, CIB2, CIB4, CIC, CILK1, CILP, CIMAP1D, CIMAP3, CIMIP2C, CIMIP5, CIMIP6, CINP, CIP2A, CIPC, CIRBP, CIROZ, CIRSR, CISD1,
CISD2, CISD3, CISH, CIT, CITED1, CITED2, CITED4, CIZ1, CKAP2, CKAP2L, CKAP5, CKB, CKLF, CKLF-CMTM1, CKS1B, CKS2, CLASP1, CLASP2, CLASRP, CLBA1, CLCC1, CLCF1, CLCN2, CLCN3, CLCN6,
CLCN7, CLCNKA, CLCNKB, CLDN1, CLDN14, CLDN15, CLDN16, CLDN23, CLDN3, CLDN5, CLDN6, CLDND1, CLDND2, CLEC11A, CLEC16A, CLEC2L, CLHC1, CLIC1, CLIC3, CLIC4, CLINT1, CLIP1, CLIP2, CLK1, CLK2,
CLK3, CLK4, CLMN, CLN3, CLN5, CLN6, CLN8, CLNS1A, CLP1, CLPB, CLPP, CLPSL1, CLPTM1L, CLPX, CLSPN, CLSTN1, CLSTN3, CLTA, CLTB, CLTC, CLTCL1, CLU, CLUH, CLUL1, CLVS1,
CLYBL, CMBL, CMC1, CMIP, CMPK1, CMSS1, CMTM4, CMTR1, CMTR2, CNBD2, CNBP, CNGA4, CNIH1, CNIH2, CNIH4, CNKSR1, CNKSR3, CNN2, CNNM2, CNNM3, CNNM4, CNOT1, CNOT10, CNOT11, CNOT12,
CNOT2, CNOT3, CNOT4, CNOT6, CNOT6L, CNOT7, CNOT8, CNOT9, CNP, CNPPD1, CNPY2, CNPY3, CNPY4, CNRIP1, CNST, CNTD1, CNTFR, CNTNAP1, CNTNAP2, CNTRL, CNTROB, COA3, COA4, COA5, COA6,
COA7, COA8, COBLL1, COCH, COG1, COG2, COG3, COG4, COG6, COG7, COG8, COIL, COL12A1, COL16A1, COL18A1, COL1A1, COL20A1, COL27A1, COL4A2, COL5A1, COL6A2, COL9A2, COL9A3, COLGALT1, COMMD1,
COMMD10, COMMD2, COMMD3, COMMD3-BMI1, COMMD4, COMMD5, COMMD6, COMMD7, COMMD8, COMMD9, COMT, COMTD1, COP1, COPA, COPB1, COPB2, COPE, COPG1, COPG2, COPS2, COPS5, COPS6, COPS7A, COPS7B, COPS8,
COPZ1, COPZ2, COQ10A, COQ10B, COQ2, COQ3, COQ4, COQ5, COQ6, COQ7, COQ8B, COQ9, CORO1A, CORO1B, CORO1C, CORO2A, CORO7, CORO7-PAM16, COTL1, COX10, COX11, COX14, COX15, COX16, COX17,
COX18, COX19, COX20, COX4I1, COX5A, COX5B, COX6A1, COX6C, COX8A, COXFA4, COXFA4L2, COXFA4L3, CP, CPAMD8, CPAP, CPD, CPE, CPEB2, CPEB3, CPEB4, CPED1, CPLANE2, CPLX1, CPLX2, CPN2,
CPNE1, CPNE3, CPNE5, CPNE7, CPOX, CPPED1, CPQ, CPS1, CPSF1, CPSF2, CPSF3, CPSF4, CPSF4L, CPSF6, CPSF7, CPT1A, CPTP, CPVL, CPXM1, CR1L, CR2, CRABP2, CRACD, CRACR2A, CRADD,
CRAMP1, CRAT, CRB2, CRBN, CRCP, CREB1, CREB3, CREB3L1, CREB3L2, CREB3L3, CREB3L4, CREBBP, CREBL2, CREBRF, CREBZF, CRELD1, CREM, CRIP1, CRIP3, CRIPAK, CRIPT, CRISPLD2, CRK, CRKL, CRLF1,
CRLF3, CRLS1, CROCC, CRPPA, CRTAC1, CRTAP, CRTC1, CRTC2, CRTC3, CRY1, CRY2, CRYBB1, CRYBB3, CRYBG1, CRYM, CRYZL1, CS, CSAD, CSAG1, CSE1L, CSF1R, CSF3, CSGALNACT2, CSK, CSKMT,
CSMD1, CSMD3, CSNK1A1, CSNK1D, CSNK1E, CSNK1G1, CSNK1G2, CSNK1G3, CSNK2A1, CSNK2A2, CSNK2B, CSPP1, CSRNP1, CSRNP2, CSRP1, CST11, CST3, CST9, CSTB, CSTF1, CSTF2, CSTF2T, CSTF3, CSTPP1, CT55,
CT62, CTBP2, CTBS, CTC1, CTCF, CTCFL, CTDNEP1, CTDP1, CTDSP1, CTDSP2, CTDSPL, CTDSPL2, CTF1, CTH, CTIF, CTNNA1, CTNNAL1, CTNNB1, CTNNBIP1, CTNNBL1, CTNND1, CTNS, CTPS1, CTPS2, CTR9,
CTRC, CTRL, CTSA, CTSB, CTSC, CTSF, CTSH, CTSL, CTSZ, CTTN, CTTNBP2, CTTNBP2NL, CTU1, CTU2, CTXN1, CUEDC1, CUEDC2, CUL1, CUL2, CUL3, CUL4A, CUL7, CUL9, CUTA, CUX1,
CWC15, CWC22, CWC25, CWC27, CWF19L1, CX3CL1, CXCL12, CXCL17, CXCL2, CXCL3, CXCR6, CXorf38, CXorf58, CXXC1, CXXC5, CYB561, CYB561A3, CYB561D1, CYB561D2, CYB5A, CYB5D1, CYB5D2, CYB5R1, CYB5R3, CYB5R4,
CYB5R5, CYBA, CYBRD1, CYC1, CYCS, CYLD, CYP1A1, CYP20A1, CYP24A1, CYP26A1, CYP2E1, CYP2R1, CYP2S1, CYP2W1, CYP46A1, CYP4F11, CYP4F12, CYP4F3, CYP4F8, CYP4V2, CYREN, CYRIB, CYSRT1, CYSTM1, CYTH1,
CYTH2, CYTH3, CYTH4, CYTIP, CZIB, DAAM1, DAB1, DAB2, DACT3, DAD1, DAGLA, DAGLB, DALRD3, DAND5, DAO, DAP, DAPK2, DAPK3, DARS2, DAXX, DAZAP1, DAZAP2, DBF4, DBF4B, DBI,
DBN1, DBNL, DBP, DBR1, DBT, DCAF1, DCAF11, DCAF13, DCAF15, DCAF16, DCAF17, DCAF4, DCAF5, DCAF6, DCAF7, DCAF8, DCAKD, DCBLD1, DCBLD2, DCDC2, DCDC2B, DCLRE1A, DCLRE1B, DCLRE1C, DCP1A,
DCP1B, DCP2, DCPH1, DCTD, DCTN1, DCTN2, DCTN4, DCTN5, DCTN6, DCTPP1, DCUN1D2, DCUN1D3, DCUN1D5, DCXR, DDA1, DDHD1, DDI2, DDIT3, DDIT4, DDN, DDOST, DDR1, DDX1, DDX10, DDX11,
DDX18, DDX19A, DDX19B, DDX21, DDX23, DDX24, DDX25, DDX27, DDX28, DDX31, DDX39A, DDX39B, DDX3X, DDX41, DDX42, DDX46, DDX47, DDX49, DDX5, DDX50, DDX51, DDX54, DDX55, DDX56, DDX59,
DDX6, DEAF1, DECR1, DECR2, DEDD, DEDD2, DEF6, DEF8, DEFB124, DEK, DELE1, DENND1A, DENND1B, DENND2A, DENND2B, DENND2C, DENND3, DENND4A, DENND4B, DENND4C, DENND5A, DENND6A, DENND6B, DENR, DEPDC1,
DEPDC1B, DEPDC4, DEPDC5, DEPDC7, DEPP1, DERL1, DERL2, DERL3, DERPC, DESI1, DESI2, DET1, DEXI, DFFA, DFFB, DGAT1, DGAT2, DGCR2, DGCR6L, DGCR8, DGKA, DGKD, DGKE, DGKQ, DGKZ,
DGUOK, DHCR24, DHCR7, DHDDS, DHDH, DHFR, DHFR2, DHODH, DHPS, DHRS1, DHRS11, DHRS12, DHRS13, DHRS2, DHRS3, DHRS7C, DHTKD1, DHX15, DHX16, DHX29, DHX30, DHX33, DHX34, DHX35, DHX36,
DHX38, DHX40, DHX57, DHX58, DHX8, DHX9, DIABLO, DIAPH1, DIAPH3, DICER1, DIDO1, DIMT1, DIO1, DIP2A, DIP2B, DIP2C, DIPK1A, DIPK1B, DIPK2A, DIRAS1, DIS3, DIS3L2, DISC1, DISP2, DISP3,
DIXDC1, DKFZp434P228, DKK1, DKKL1, DLAT, DLC1, DLEU1, DLG1, DLG2, DLG4, DLG5, DLGAP4, DLGAP5, DLL1, DLL4, DLST, DLX1, DLX2, DLX3, DLX4, DLX6, DMAC2L, DMAP1, DMC1, DMGDH,
DMPK, DMRT2, DMRTA1, DMTF1, DMTN, DMXL1, DMXL2, DNAAF1, DNAAF10, DNAAF11, DNAAF19, DNAAF2, DNAAF3, DNAAF5, DNAAF6, DNAAF8, DNAAF9, DNAH12, DNAH14, DNAH2, DNAH7, DNAI4, DNAI7, DNAJA1, DNAJA2,
DNAJA3, DNAJB1, DNAJB11, DNAJB12, DNAJB14, DNAJB2, DNAJB4, DNAJB5, DNAJB9, DNAJC1, DNAJC10, DNAJC11, DNAJC13, DNAJC16, DNAJC17, DNAJC19, DNAJC2, DNAJC21, DNAJC24, DNAJC25, DNAJC25-GNG10, DNAJC27, DNAJC28, DNAJC3, DNAJC30,
DNAJC4, DNAJC5, DNAJC5B, DNAJC6, DNAJC7, DNAJC8, DNASE1, DNASE1L1, DNASE1L2, DNASE2, DNHD1, DNLZ, DNM1, DNM1L, DNM2, DNM3, DNMT1, DNMT3A, DNMT3B, DNPEP, DNPH1, DNTTIP1, DNTTIP2, DOCK11, DOCK2,
DOCK4, DOCK6, DOCK7, DOCK8, DOCK9, DOHH, DOK1, DOK4, DOK6, DOLK, DOLPP1, DONSON, DOP1A, DOP1B, DOT1L, DPCD, DPF1, DPF2, DPF3, DPH1, DPH2, DPH3, DPH5, DPH6, DPH7,
DPM1, DPM2, DPM3, DPP3, DPP7, DPP8, DPP9, DPY19L1, DPY19L3, DPY19L4, DPY30, DPYSL2, DR1, DRAM1, DRAM2, DRAP1, DRAXIN, DRC10, DRC2, DRC4, DRC5, DRC7, DRC8, DRC9, DRG1,
DRG2, DROSHA, DRP2, DSC2, DSCAML1, DSCR4, DSCR8, DSE, DSN1, DSP, DST, DSTN, DSTYK, DTD1, DTD2, DTL, DTNA, DTNBP1, DTWD1, DTWD2, DTX3L, DTX4, DTYMK, DUS1L, DUS2,
DUS3L, DUSP1, DUSP10, DUSP11, DUSP12, DUSP13B, DUSP14, DUSP15, DUSP16, DUSP18, DUSP19, DUSP2, DUSP22, DUSP23, DUSP28, DUSP3, DUSP4, DUSP5, DUSP6, DUSP7, DVL1, DVL2, DVL3, DXO, DYM,
DYNC1I2, DYNC1LI1, DYNC1LI2, DYNC2H1, DYNC2I1, DYNC2I2, DYNC2LI1, DYNLL1, DYNLL2, DYNLRB1, DYNLRB2, DYNLT1, DYNLT2, DYNLT2B, DYNLT3, DYNLT4, DYRK1B, DYRK2, DYRK3, DYRK4, DYSF, DZANK1, DZIP3, E2F1, E2F2,
E2F3, E2F4, E2F5, E2F6, E2F7, E2F8, E4F1, EAF1, EAPP, EARS2, EBAG9, EBF1, EBF4, EBI3, EBNA1BP2, EBPL, ECD, ECE1, ECE2, ECH1, ECHDC1, ECHDC2, ECI1, ECI2, ECSIT,
ECT2, EDC4, EDEM1, EDEM2, EDEM3, EDF1, EDN2, EDRF1, EEA1, EED, EEF1A1, EEF1AKMT1, EEF1AKMT2, EEF1AKMT3, EEF1AKMT4, EEF1AKMT4-ECE2, EEF1B2, EEF1D, EEF1E1, EEF1E1-BLOC1S5, EEF1G, EEF2, EEF2K, EEFSEC, EEIG1,
EEIG2, EEPD1, EFCAB11, EFCAB12, EFCAB13, EFCAB14, EFCAB5, EFCAB7, EFEMP1, EFEMP2, EFHB, EFHC1, EFHD1, EFHD2, EFL1, EFNA1, EFNA2, EFNA3, EFNA4, EFNB2, EFR3A, EFTUD2, EGFL7, EGLN2, EGLN3,
EGR1, EGR3, EGR4, EHBP1L1, EHD1, EHD2, EHD4, EHHADH, EHMT1, EHMT2, EI24, EID2B, EIF1, EIF1AD, EIF1AY, EIF1B, EIF2A, EIF2AK1, EIF2AK3, EIF2AK4, EIF2B1, EIF2B2, EIF2B3, EIF2B4, EIF2B5,
EIF2D, EIF2S1, EIF2S2, EIF2S3, EIF3A, EIF3B, EIF3D, EIF3E, EIF3F, EIF3G, EIF3J, EIF3K, EIF3L, EIF3M, EIF4A2, EIF4A3, EIF4B, EIF4E, EIF4EBP1, EIF4EBP2, EIF4EBP3, EIF4ENIF1, EIF4G1, EIF4G2, EIF4G3,
EIF4H, EIF5A, EIF5A2, EIF5B, EIPR1, ELAC1, ELAC2, ELANE, ELAPOR1, ELAPOR2, ELAVL1, ELAVL3, ELF1, ELF2, ELF3, ELF4, ELFN2, ELK1, ELK4, ELL, ELL2, ELL3, ELMO1, ELMOD2, ELMOD3,
ELN, ELOA, ELOB, ELOC, ELOF1, ELOVL1, ELOVL2, ELOVL3, ELOVL5, ELOVL6, ELP1, ELP2, ELP5, ELP6, EMC1, EMC10, EMC3, EMC4, EMC6, EMC7, EMC8, EMC9, EMD, EME1, EME2,
EMG1, EMID1, EMILIN1, EML2, EML3, EML4, EML5, EML6, EMP3, EMSY, EMX1, ENAH, ENDOD1, ENDOG, ENDOV, ENG, ENGASE, ENKD1, ENKUR, ENO1, ENO3, ENOPH1, ENOSF1, ENPP3, ENPP7,
ENSA, ENTPD2, ENTPD5, ENTPD6, ENTPD7, ENTR1, ENTREP3, ENY2, EOGT, EOLA1, EOLA2, EP300, EP400, EP400P1, EPB41, EPB41L2, EPB41L4A, EPB41L4B, EPB41L5, EPC1, EPC2, EPG5, EPHA2, EPHB3, EPHB4,
EPHB6, EPHX1, EPM2AIP1, EPN1, EPN2, EPN3, EPO, EPOP, EPOR, EPPK1, EPRS1, EPS15, EPS15L1, EPS8, EPS8L1, EPS8L2, EPS8L3, EPX, ERAL1, ERAP1, ERBB2, ERBB3, ERBIN, ERCC1, ERCC2,
ERCC3, ERCC4, ERCC5, ERCC6L, ERCC6L2, ERCC8, ERF, ERFL, ERG28, ERGIC1, ERGIC3, ERH, ERI1, ERI2, ERI3, ERICH2, ERICH6, ERLEC1, ERLIN1, ERLIN2, ERMAP, ERMARD, ERMN, ERMP1, ERO1B,
ERP29, ERP44, ERRFI1, ERVK3-1, ESAM, ESCO1, ESCO2, ESD, ESF1, ESPL1, ESPN, ESPNL, ESR2, ESRP1, ESRRA, ESS2, ESYT1, ESYT2, ESYT3, ETAA1, ETF1, ETFA, ETFB, ETFBKMT, ETFDH,
ETFRF1, ETHE1, ETNK1, ETNPPL, ETS2, ETV2, ETV3, ETV6, EVA1A, EVA1B, EVA1C, EVI5L, EVL, EWSR1, EXD1, EXD2, EXD3, EXO1, EXO5, EXOC1, EXOC2, EXOC3, EXOC3L1, EXOC3L2, EXOC3L4,
EXOC5, EXOC6B, EXOC7, EXOC8, EXOG, EXOSC1, EXOSC10, EXOSC2, EXOSC3, EXOSC4, EXOSC5, EXOSC6, EXOSC9, EXT1, EXTL3, EYA3, EZH1, EZH2, EZR, F10, F11R, F2, F2R, F2RL1, F2RL3,
F5, F7, FA2H, FAABTP, FAAH, FAAH2, FAAP20, FAAP24, FABP1, FABP5, FADD, FADS1, FADS2, FAF1, FAH, FAHD1, FAHD2A, FAIM2, FAM107B, FAM110A, FAM111A, FAM114A2, FAM117A, FAM117B, FAM120AOS,
FAM120B, FAM124B, FAM131A, FAM131C, FAM133B, FAM13A, FAM149B1, FAM151B, FAM156A, FAM161A, FAM161B, FAM162A, FAM167B, FAM168A, FAM168B, FAM169A, FAM171A2, FAM174A, FAM174C, FAM182B, FAM184A, FAM185A, FAM186A, FAM187A, FAM193A,
FAM193B, FAM199X, FAM20A, FAM20B, FAM216A, FAM219A, FAM219B, FAM220A, FAM221B, FAM222A, FAM222B, FAM227A, FAM227B, FAM228B, FAM229B, FAM234A, FAM234B, FAM241B, FAM24B, FAM3A, FAM3C, FAM43A, FAM43B, FAM47E, FAM50B,
FAM53A, FAM53C, FAM76A, FAM76B, FAM78A, FAM78B, FAM89A, FAM89B, FAM8A1, FAM91A1, FAN1, FANCA, FANCB, FANCC, FANCD2, FANCE, FANCG, FANCI, FANCL, FANCM, FAR1, FARP2, FARS2, FARSA, FAS,
FASN, FASTK, FASTKD1, FASTKD2, FASTKD3, FASTKD4, FASTKD5, FAT1, FAT4, FAU, FAXDC2, FBF1, FBH1, FBL, FBLIM1, FBN3, FBRS, FBXL12, FBXL13, FBXL14, FBXL17, FBXL18, FBXL19, FBXL5, FBXL8,
FBXL9P, FBXO11, FBXO15, FBXO17, FBXO2, FBXO21, FBXO22, FBXO24, FBXO25, FBXO28, FBXO3, FBXO30, FBXO31, FBXO33, FBXO34, FBXO36, FBXO38, FBXO4, FBXO42, FBXO44, FBXO45, FBXO46, FBXO48, FBXO5, FBXO6,
FBXO7, FBXO8, FBXO9, FBXW11, FBXW2, FBXW5, FBXW7, FBXW8, FBXW9, FCAMR, FCER2, FCF1, FCGRT, FCHO1, FCHO2, FCHSD2, FCMR, FCSK, FDFT1, FDPS, FDX2, FDXACB1, FDXR, FECH, FEM1A,
FEM1B, FEN1, FER, FERMT1, FERMT3, FERRY3, FES, FETUB, FGB, FGD2, FGD3, FGD4, FGD6, FGF1, FGF11, FGF18, FGF19, FGF2, FGF22, FGF5, FGF8, FGF9, FGFBP1, FGFR1OP2, FGFR3,
FGFR4, FGFRL1, FGGY, FHAD1, FHIP1A, FHIP1B, FHIP2B, FHL2, FHL3, FHOD1, FHOD3, FIBCD1, FIBP, FICD, FIG4, FIGNL2, FILIP1L, FIMP1, FIP1L1, FIS1, FITM2, FIZ1, FKBP10, FKBP11, FKBP14,
FKBP15, FKBP1A, FKBP2, FKBP4, FKBP5, FKBP7, FKBP8, FKBP9, FKBPL, FKTN, FLACC1, FLAD1, FLCN, FLII, FLNA, FLNB, FLNC, FLOT1, FLT3LG, FLVCR1, FLVCR2, FLYWCH1, FLYWCH2, FMC1, FMN1,
FMNL1, FMNL2, FMO5, FMOD, FMR1, FN3K, FN3KRP, FNBP1, FNBP1L, FNBP4, FNDC1, FNDC10, FNDC3A, FNDC3B, FNDC4, FNDC5, FNDC8, FNIP1, FNIP2, FNTA, FNTB, FOLR3, FOS, FOSB, FOSL1,
FOSL2, FOXA1, FOXA2, FOXA3, FOXD3, FOXF1, FOXH1, FOXJ1, FOXJ3, FOXK1, FOXK2, FOXL1, FOXL2, FOXL2NB, FOXM1, FOXN2, FOXO1, FOXO3, FOXO4, FOXO6, FOXP4, FOXQ1, FOXRED1, FOXRED2, FOXS1,
FPGT, FRA10AC1, FRAS1, FRAT1, FRAT2, FRG1, FRK, FRMD3, FRMD8, FRS2, FRS3, FSAF1, FSCN1, FSD1, FSD1L, FSIP1, FST, FSTL3, FTCD, FTCDNL1, FTH1, FTL, FTSJ3, FUBP1, FUBP3,
FUCA1, FUCA2, FUNDC1, FUOM, FUS, FUT2, FUT4, FUT5, FUT6, FUZ, FXN, FXR1, FXR2, FXYD1, FXYD3, FXYD5, FXYD6, FXYD7, FYB2, FYCO1, FYN, FYRD1, FYTTD1, FZD1, FZD2,
FZD4, FZD5, FZD7, FZD9, FZR1, G0S2, G2E3, G3BP1, G3BP2, G6PC1, G6PC3, G6PD, GAA, GAB1, GAB2, GAB3, GABARAP, GABARAPL1, GABARAPL2, GABBR1, GABBR2, GABPA, GABPB1, GABPB2, GABRE,
GABRQ, GAD1, GADD45A, GADD45B, GADD45G, GADD45GIP1, GAK, GAL, GAL3ST2, GAL3ST3, GAL3ST4, GALE, GALK1, GALK2, GALM, GALNS, GALNT10, GALNT11, GALNT12, GALNT18, GALNT4, GALNT7, GALNT9, GALR2, GALT,
GAMT, GAN, GANAB, GANC, GAPDH, GAPVD1, GAR1, GAREM1, GAREM2, GARIN1B, GARIN5A, GARRE1, GARS1, GAS2, GAS2L1, GAS2L3, GAS6, GATA1, GATAD1, GATAD2A, GATAD2B, GATB, GATC, GATD1, GATM,
GBA1, GBA2, GBF1, GBGT1, GBX1, GCA, GCAT, GCC1, GCC2, GCDH, GCFC2, GCGR, GCH1, GCHFR, GCKR, GCLC, GCLM, GCN1, GCSAM, GDA, GDAP1, GDAP2, GDE1, GDF1, GDF11,
GDF15, GDF2, GDF5, GDF9, GDI2, GDPD1, GDPD3, GDPD5, GDPGP1, GEMIN5, GEMIN6, GEMIN7, GEMIN8, GET1, GET3, GET4, GFER, GFI1B, GFM1, GFOD1, GFOD2, GFPT1, GFPT2, GFUS, GFY,
GGA1, GGA2, GGA3, GGCT, GGCX, GGN, GGNBP2, GGT1, GGT7, GHDC, GHITM, GHRHR, GHRL, GID4, GID8, GIGYF1, GIGYF2, GIMAP8, GIN1, GINM1, GINS1, GINS2, GINS3, GINS4, GIPC1,
GIPC2, GIPR, GIT1, GIT2, GJA3, GJD3, GK, GK5, GLA, GLB1, GLB1L, GLB1L2, GLCCI1, GLDC, GLE1, GLG1, GLI1, GLI2, GLI4, GLIPR1L1, GLIPR1L2, GLIPR2, GLIS1, GLIS2, GLIS3,
GLMN, GLO1, GLOD4, GLOD5, GLRX2, GLRX3, GLRX5, GLS, GLS2, GLT8D1, GLT8D2, GLTP, GLTPD2, GLUD1, GLUD2, GLYCTK, GLYR1, GM2A, GMCL1, GMDS, GMEB1, GMEB2, GMFB, GMFG, GMIP,
GMNN, GMPPA, GMPPB, GMPR, GMPS, GNA11, GNA12, GNA13, GNAI2, GNAI3, GNAL, GNAQ, GNAS, GNAT1, GNAT2, GNAZ, GNB1, GNB1L, GNB2, GNB5, GNE, GNG3, GNG4, GNG5, GNG7,
GNG8, GNL1, GNL2, GNL3, GNL3L, GNLY, GNMT, GNPAT, GNPDA1, GNPDA2, GNPNAT1, GNPTAB, GNPTG, GNS, GOLGA1, GOLGA2, GOLGA3, GOLGA4, GOLGA5, GOLGA7, GOLGA7B, GOLGA8A, GOLGB1, GOLIM4, GOLM2,
GOLPH3, GOLT1A, GON4L, GON7, GOPC, GORAB, GORASP2, GOSR1, GOSR2, GOT1, GOT2, GP1BB, GP6, GPAA1, GPALPP1, GPAM, GPANK1, GPAT3, GPATCH3, GPATCH4, GPATCH8, GPBAR1, GPBP1, GPBP1L1, GPC2

Transcription factor: ZKSCAN1 (zinc finger with KRAB and SCAN domains 1)
